cadmium ion transmembrane transporter activity
Escherichia coli K-12, Gene Ontology annotations

Enables the transfer of cadmium (Cd) ions from one side of a membrane to the other.

Identifier: GO:0015086
Parent terms: is a transition metal ion transmembrane transporter activity
Child terms with annotated genes: P-type cadmium transporter activity (1)
Aspect: molecular function
Evidence codes: IBA biological aspect of ancestor; IDA direct assay; IEA electronic annotation; IMP mutant phenotype

Genes annotated directly (3):
- mntH (Mn(2(+)):H(+) symporter): enables, IMP PMID:15641799
- fieF (Zn(2(+))/Fe(2(+))/Cd(2(+)) exporter): enables, IDA PMID:16049012; IBA; IEA
- zntA (Zn(2(+))/Cd(2(+))/Pb(2(+)) exporting P-type ATPase): enables, IBA
